Organism: Dictyostelium discoideum
Source: Gene Ontology annotations
Aspect: biological process
Evidence codes: IBA biological aspect of ancestor; IEA electronic annotation; ISS sequence or structural similarity

Genes annotated directly (5):
- DDB_G0284217 (CAF1 family protein): involved in, IBA
- DDB_G0285269 (CAF1 family protein): involved in, IBA
- DG1040 (hypothetical protein): acts upstream of or within, ISS | involved in, IBA
- pan2 (WD40-like domain-containing protein): involved in, IEA
- pan3: involved in, IEA

Further genes annotated to more specific terms (12):
- dcp2 (mRNA-decapping enzyme 2)
- DDB_G0268244 (hypothetical protein)
- DDB_G0269778 (cell differentiation family, Rcd1-like protein)
- DDB_G0272056 (NOT2/NOT3/NOT5 family protein)
- DDB_G0273137 (hypothetical protein)
- DDB_G0273617 (hypothetical protein)
- DDB_G0275005 (RING zinc finger-containing protein)
- DDB_G0275289 (cell differentiation family, Rcd1-like protein)
- DDB_G0284577 (NOT2/NOT3/NOT5 family protein)
- DDB_G0285991 (hypothetical protein)
- DDB_G0287243 (hypothetical protein)
- lsm1 (LSM domain-containing protein)

GO term: nuclear-transcribed mRNA catabolic process, deadenylation-dependent decay
A major pathway of degradation of nuclear-transcribed mRNAs that proceeds through a series of ordered steps that includes poly(A) tail shortening and that can regulate mRNA stability.
Identifier: GO:0000288
Synonyms: deadenylation-dependent mRNA decay; mRNA breakdown, deadenylation-dependent decay; mRNA catabolic process, deadenylation-dependent; mRNA catabolic process, deadenylylation-dependent; mRNA catabolism, deadenylation-dependent; mRNA catabolism, deadenylylation-dependent
Parent terms: is a nuclear-transcribed mRNA catabolic process; is a mRNA destabilization
Child terms with annotated genes: nuclear-transcribed mRNA poly(A) tail shortening (9); deadenylation-dependent decapping of nuclear-transcribed mRNA (6)
